Organism: Mus musculus
Source: Mouse Genome Informatics, Mammalian Phenotype annotations of single-gene genotypes

Genes whose perturbation gives this phenotype (2):
- Bmp5 (bone morphogenetic protein 5): Bmp5<se>/Bmp5<se> PMID:7710253
- Pcsk5 (proprotein convertase subtilisin/kexin type 5): Pcsk5<vcc>/Pcsk5<vcc> PMID:18519639

Phenotype: absent xiphoid process
absence of the caudal tip of the sternum
Identifier: MP:0011872
Parent terms: is a abnormal xiphoid process morphology
